Organism: Sus scrofa
Source: Gene Ontology annotations
Aspect: cellular component
Evidence codes: IEA electronic annotation

Genes annotated directly: part of, IEA (10):
- DMWD (DM1 locus, WD repeat containing)
- ERAP1 (endoplasmic reticulum aminopeptidase 1)
- USP46
- USP12
- FAP (fibroblast activation protein alpha)
- ERAP2 (endoplasmic reticulum aminopeptidase 2)
- TRIM27 (tripartite motif containing 27)
- USP7
- WDR48 (WD repeat domain 48)
- USP1

Further genes annotated to more specific terms (100):
ESPL1, PSMD3, PSMD5, PRICKLE1, CASP2, SGF29, IMMP2L, SEC11A, SEC11C, TAF6, PIGK, HTRA2, SEM1, TAF12, PSMB8, PSMC1, PSMD13, UBQLN4, PSMA6, PSMA7, PSMB10, TAF6L, PSMD6, KAT2A, PSMD9,
SPG7, PSMD7, TAF9, PSMD10, VCP, PSMC4, A0A8W4FJ90, F3, THBD, PSMC2, SUPT20H, PSMB9, ZFAND2A, USP22, K7GKB8, A0A286ZS34, PMPCB, PSMD14, ADRM1, PMPCA, PSMD4, PSMC3, SPCS2, PSMA1, PSMA3,
PSMB7, PSME4, PSMD1, UBR1, TADA2B, PSMB4, PSMA5, PSMB1, PSME2, CASP9, MBL2, TAF10, TADA1, SPCS3, SPCS1, ZFAND2B, A0A287A7M6, PSMA2, PSME1, PSMB2, TAF5L, CFLAR, UQCRC1, GPAA1, PSMA8,
FCN2, F7, PSMD8, PSME3, PSMD11, PLAUR, PIDD1, SUPT3H, IMMP1L, ATXN7L3, PIGU, TADA3, PIGT, PSMA4, ENY2, PSMD2, SUPT7L, PSMC5, PSMB3, AFG3L2, PSMB11, A0A8W4FGL5, PSMB6, PIGS, CAPNS1

GO term: peptidase complex
A protein complex which is capable of peptidase activity.
Identifier: GO:1905368
Synonyms: protease complex
Parent terms: is a catalytic complex
Child terms with annotated genes: SAGA complex (20); m-AAA complex (2); serine-type peptidase complex (14); endopeptidase complex (76)
